Organism: Homo sapiens
Source: Enrichr library Rare Diseases GeneRIF Gene Lists
Set type: genes associated with a disease
Resource: https://www.ncbi.nlm.nih.gov/gene/about-generif

Genes (22):
XPR1, NT5E, CASR, SLC20A2, RAB39B, PDGFB, IFIH1, PDGFRB, ABCC6, PTH, MIA2, PTEN, EIF4G1, TYROBP, TRPM6, AP1S2, THAP1, GATA3, BBS10, TREM2, ENPP1, PANK2

Gene set: Encephalopathy-basal ganglia-calcification
